Organism: Bos taurus
Source: Gene Ontology annotations
Aspect: biological process
Evidence codes: IEA electronic annotation

Genes annotated directly (1):
- TRPM2 (transient receptor potential cation channel subfamily M member 2): involved in, IEA

GO term: cellular response to temperature stimulus
Any process that results in a change in state or activity of a cell (in terms of movement, secretion, enzyme production, gene expression, etc.) as a result of a temperature stimulus.
Identifier: GO:0071502
Synonyms: cellular response to thermal stimulus
Parent terms: is a response to temperature stimulus
